# small P-bodies during vegetative growth

Organism: Schizosaccharomyces pombe
Source: PomBase single-locus phenotype annotations

A physical cellular phenotype observed in the vegetative growth phase of the life cycle in which cytoplasmic mRNA processing bodies (P-bodies) are smaller than normal.

Genes whose perturbation gives this phenotype (1):
- pdc1 (protein pdc1): pdc1delta (deletion, microscopy) PMID:23319050

Identifier: FYPO:0001901
Synonyms: small cytoplasmic mRNA processing bodies during vegetative growth; small P bodies during vegetative growth; small P-body during vegetative growth
Parent terms: is a abnormal subcellular component during vegetative growth; is a small P-bodies
